Relations of Homo sapiens SEC22B in curated interaction databases, through Pathway Commons

SEC22B interacts with AAR2 (BioGRID) [PMID 28515276]; ABHD16A (IntAct/BioGRID) [PMID 32296183]; ACE2 (BioGRID) [PMID 36057605]; ADCK2 (IntAct/BioGRID) [PMID 32707033]; ADIPOR2 (BioGRID) [PMID 35993436]; ADRB2 (BioGRID) [PMID 23798571]; AIG1 (IntAct/BioGRID) [PMID 32296183]; ANPEP (BioGRID) [PMID 34709727]; AQP6 (IntAct/BioGRID) [PMID 32296183]; ARF6 (BioGRID) [PMID 34079125]; ARL10 (BioGRID) [PMID 35844135]; ARL11 (BioGRID) [PMID 35844135]; ARL8B (BioGRID) [PMID 35844135]; ATL3 (IntAct/BioGRID) [PMID 26496610]; ATP1A3 (BioGRID) [PMID 33961781]; ATP2A1 (BioGRID) [PMID 34079125]; ATP4A (BioGRID) [PMID 17255364]; ATP5MJ (IntAct/BioGRID) [PMID 30021884]; ATP6AP2 (IntAct/BioGRID) [PMID 26496610]; AURKB (BioGRID) [PMID 31586073]; B3GAT1 (BioGRID) [PMID 34079125]; B3GAT3 (IntAct/BioGRID) [PMID 21988832]; BCAP31 (BioGRID) [PMID 34079125]; BET1 (IntAct/BioGRID/HPRD) [PMID 9094723, 28514442, 29568061, 33961781]; BET1L (BioGRID) [PMID 33961781].
SEC22B interacts with BIRC3 (BioGRID) [PMID 30948266]; BNIP1 (IntAct/BioGRID) [PMID 28514442, 33961781, 35271311]; BSG (BioGRID) [PMID 34709727]; C19orf25 (IntAct/BioGRID) [PMID 28514442, 33961781]; CALML5 (BioGRID) [PMID 33961781]; CANX (IntAct/BioGRID) [PMID 29568061]; CCDC107 (BioGRID) [PMID 33961781]; CCDC47 (BioGRID) [PMID 35271311]; CCDC6 (BioGRID) [PMID 35384245]; CCDC8 (BioGRID) [PMID 24711643]; CCNF (BioGRID) [PMID 36114006]; CD79A (IntAct/BioGRID) [PMID 32296183]; CDC42 (BioGRID) [PMID 31871319]; CENPO (IntAct/BioGRID) [PMID 26496610]; CERS6 (IntAct/BioGRID) [PMID 32296183]; CFHR5 (IntAct/BioGRID) [PMID 30021884]; CFTR (IntAct) [PMID 26618866, 36012204]; CIT (BioGRID) [PMID 31586073]; CKAP4 (BioGRID) [PMID 34079125]; CLDN7 (IntAct/BioGRID) [PMID 32296183]; CLEC4D (BioGRID) [PMID 34709727]; CLEC4E (BioGRID) [PMID 34709727]; CLRN1 (IntAct/BioGRID) [PMID 32296183]; CLUAP1 (BioGRID) [PMID 29615496]; CNR2 (IntAct/BioGRID) [PMID 31616248].
SEC22B interacts with COPS5 (BioGRID) [PMID 31950832]; CPLX4 (IntAct/BioGRID) [PMID 32296183]; CPS1 (BioGRID) [PMID 22939629]; CREB1 (IntAct/BioGRID) [PMID 30021884]; CREB3 (IntAct/BioGRID) [PMID 21516116]; CREB3L1 (IntAct/BioGRID) [PMID 32296183]; CTBP1 (IntAct) [PMID 31041561]; CTDP1 (IntAct/BioGRID) [PMID 31240132]; CUL4A (BioGRID) [PMID 30945288]; CUL7 (BioGRID) [PMID 24711643]; CXADR (BioGRID) [PMID 34079125]; CYB5A (BioGRID) [PMID 31536960]; CYB5R3 (BioGRID) [PMID 31536960]; CYP2C9 (BioGRID) [PMID 34079125]; DDRGK1 (BioGRID) [PMID 32807901]; DERL1 (IntAct/BioGRID) [PMID 22119785, 34079125]; DHFR2 (BioGRID) [PMID 34079125]; DNAJB7 (BioGRID) [PMID 33957083]; DNAJC1 (BioGRID) [PMID 33957083]; DNAJC16 (BioGRID) [PMID 33957083]; DNAJC22 (BioGRID) [PMID 33957083]; DNAJC25 (BioGRID) [PMID 33957083]; DNAJC5 (BioGRID) [PMID 33957083]; DNAJC7 (BioGRID) [PMID 33957083]; DPM3 (IntAct/BioGRID) [PMID 32296183].
SEC22B interacts with DPP4 (BioGRID) [PMID 34709727]; DUSP22 (BioGRID) [PMID 28675297]; EBAG9 (BioGRID) [PMID 34079125]; EBP (IntAct/BioGRID) [PMID 32296183]; EGLN3 (BioGRID) [PMID 26972000]; ELAVL1 (BioGRID) [PMID 19322201]; ELOVL4 (IntAct/BioGRID) [PMID 32296183]; ELOVL5 (BioGRID) [PMID 34079125]; EMC4 (BioGRID) [PMID 27342126]; EMD (BioGRID) [PMID 34079125]; ENG (IntAct/BioGRID) [PMID 31540324]; ERGIC1 (BioGRID) [PMID 34079125]; ERGIC2 (BioGRID) [PMID 34079125]; ERGIC3 (IntAct/BioGRID) [PMID 32296183]; ERO1B (IntAct/BioGRID) [PMID 30021884]; ESR1 (IntAct) [PMID 25604459]; ESR2 (IntAct/BioGRID) [PMID 25604459, 29509190]; EZH2 (BioGRID) [PMID 36517590]; FAM174A (IntAct/BioGRID) [PMID 32296183]; FAM209A (IntAct/BioGRID) [PMID 32296183]; FAM234A (BioGRID) [PMID 33961781]; FAM234B (IntAct/BioGRID) [PMID 28514442, 33961781]; FCER1G (BioGRID) [PMID 32296183]; FGFR1 (BioGRID) [PMID 18022941]; FHIP2A (IntAct/BioGRID) [PMID 34882091].
SEC22B interacts with FIS1 (BioGRID) [PMID 32877691]; FKBP8 (BioGRID) [PMID 32877691]; FLT3 (IntAct/BioGRID) [PMID 35384245]; FMO1 (HPRD) [PMID 9094723]; FN1 (IntAct/BioGRID) [PMID 19738201]; FNDC9 (IntAct/BioGRID) [PMID 32296183]; GJA1 (BioGRID) [PMID 34079125]; GJA8 (IntAct/BioGRID) [PMID 32296183]; GJB5 (IntAct/BioGRID) [PMID 32296183]; GJB6 (IntAct/BioGRID) [PMID 32296183]; GJD3 (BioGRID) [PMID 34079125]; GOLT1B (IntAct/BioGRID) [PMID 26496610]; GORAB (IntAct/BioGRID) [PMID 32296183]; GORASP2 (BioGRID) [PMID 35271311]; GOSR1 (IntAct/BioGRID/HPRD) [PMID 9094723, 20562859, 28514442, 33961781]; GOSR2 (IntAct/BioGRID/HPRD) [PMID 9094723, 28514442, 33961781, 35271311]; GPR152 (IntAct/BioGRID) [PMID 32296183]; GPX8 (IntAct/BioGRID) [PMID 32296183]; H4C1 (BioGRID) [PMID 30804502]; H4C11 (BioGRID) [PMID 30804502]; H4C12 (BioGRID) [PMID 30804502]; H4C13 (BioGRID) [PMID 30804502]; H4C14 (BioGRID) [PMID 30804502]; H4C15 (BioGRID) [PMID 30804502]; H4C16 (BioGRID) [PMID 30804502].
SEC22B interacts with H4C2 (BioGRID) [PMID 30804502]; H4C3 (BioGRID) [PMID 30804502]; H4C4 (BioGRID) [PMID 30804502]; H4C5 (BioGRID) [PMID 30804502]; H4C6 (BioGRID) [PMID 30804502]; H4C8 (BioGRID) [PMID 30804502]; H4C9 (BioGRID) [PMID 30804502]; HADHB (BioGRID) [PMID 31536960]; HAX1 (BioGRID) [PMID 32877691]; HIBADH (IntAct/BioGRID) [PMID 32296183]; HNF4A (BIND) [PMID 14988562]; HRAS (IntAct/BioGRID) [PMID 30194290]; HSD17B11 (IntAct/BioGRID) [PMID 32296183, 34079125]; HSD17B13 (IntAct/BioGRID) [PMID 32296183]; HSD3B7 (BioGRID) [PMID 34079125]; HSPA1A (BioGRID) [PMID 32687490]; HSPA1B (BioGRID) [PMID 32687490]; HSPA7 (BioGRID) [PMID 32687490]; IFNGR2 (IntAct/BioGRID) [PMID 32296183]; IGF1R (IntAct/BioGRID) [PMID 35384245]; IKBKE (IntAct) [PMID 17353931]; IL1B (BioGRID) [PMID 32597834]; ISG15 (IntAct) [PMID 26259872]; JAGN1 (IntAct/BioGRID) [PMID 32296183]; KIF14 (BioGRID) [PMID 31586073].
SEC22B interacts with KIR2DL3 (IntAct/BioGRID) [PMID 32296183]; KLF16 (IntAct/BioGRID) [PMID 35140242]; KRAS (IntAct/BioGRID) [PMID 30194290, 34079125]; LAMP1 (IntAct/BioGRID) [PMID 29568061, 34079125]; LAMP2 (BioGRID) [PMID 34079125]; LAMP3 (BioGRID) [PMID 34079125]; LHFPL1 (IntAct/BioGRID) [PMID 32296183]; LHFPL5 (IntAct/BioGRID) [PMID 32296183]; LMAN1 (BioGRID) [PMID 34079125]; LMBR1L (BioGRID) [PMID 31073040]; LMNA (BioGRID) [PMID 24623722, 32344865, 34079125]; LMNB1 (BioGRID) [PMID 34079125]; LNPK (BioGRID) [PMID 34079125]; LNX1 (BioGRID) [PMID 29121065]; LRRC59 (BioGRID) [PMID 34079125]; LRRK2 (IntAct) [PMID 31046837]; MAP2K7 (IntAct/BioGRID) [PMID 32707033]; MAPT (IntAct) [PMID 32812023, 35063084]; MARCKS (BioGRID) [PMID 34079125]; MCM2 (BioGRID) [PMID 25963833]; METTL14 (IntAct/BioGRID) [PMID 29507755]; MFF (IntAct/BioGRID) [PMID 32296183]; MFSD4A (BioGRID) [PMID 33961781]; MFSD5 (IntAct/BioGRID) [PMID 32296183]; MGST2 (IntAct/BioGRID) [PMID 32296183].
SEC22B interacts with MGST3 (IntAct/BioGRID) [PMID 32296183]; MIF (BioGRID) [PMID 35271311]; MMGT1 (IntAct/BioGRID) [PMID 32296183]; MNX1 (IntAct/BioGRID) [PMID 30021884]; MPST (BioGRID) [PMID 22939629]; MRPS18B (IntAct/BioGRID) [PMID 32296183]; MUSK (IntAct/BioGRID) [PMID 35384245]; MYC (BioGRID) [PMID 29467282]; NAPA (IntAct/BioGRID) [PMID 28514442, 30833792, 33961781, 35271311]; NAPG (IntAct/BioGRID) [PMID 28514442, 33961781]; NBAS (IntAct/BioGRID) [PMID 28514442, 33961781]; NCAPD3 (IntAct) [PMID 29028794]; NDUFAF2 (IntAct/BioGRID) [PMID 32296183]; NIPSNAP2 (BioGRID) [PMID 31536960]; NPC1 (BioGRID) [PMID 33144569]; NRAS (IntAct/BioGRID) [PMID 30194290]; NSF (BioGRID) [PMID 35271311]; NUP155 (BioGRID) [PMID 34079125]; OBSL1 (BioGRID) [PMID 24711643]; OCIAD1 (BioGRID) [PMID 32877691]; OCRL (IntAct) [PMID 25107275]; OTULINL (BioGRID) [PMID 31056421]; P2RY6 (IntAct/BioGRID) [PMID 30833792]; PANX1 (BioGRID) [PMID 34079125]; PBX4 (IntAct/BioGRID) [PMID 30021884].
SEC22B interacts with PCLO (IntAct/BioGRID) [PMID 30021884]; PCM1 (BioGRID) [PMID 35384245]; PDHA1 (IntAct/BioGRID) [PMID 29128334]; PEDS1 (BioGRID) [PMID 22939629]; PIN4 (BioGRID) [PMID 35271311]; PLD4 (BioGRID) [PMID 35007762]; PLD6 (BioGRID) [PMID 35007762]; PLEKHA4 (BioGRID) [PMID 31091453]; PMAIP1 (BioGRID) [PMID 32913203]; PML (BioGRID) [PMID 34795231]; PRKN (BioGRID) [PMID 35256949]; PSMD10 (BioGRID) [PMID 33961781]; PTP4A2 (BioGRID) [PMID 36300783]; PTPN1 (BioGRID) [PMID 32877691]; PXMP2 (BioGRID) [PMID 34079125]; RAB11A (BioGRID) [PMID 34079125]; RAB2A (BioGRID) [PMID 34079125]; RAB35 (BioGRID) [PMID 34079125]; RAB3B (BioGRID) [PMID 34079125]; RAB5A (BioGRID) [PMID 34079125]; RAB5C (BioGRID) [PMID 34079125]; RAB7A (BioGRID) [PMID 34432599]; RAB9A (BioGRID) [PMID 34079125]; RAC1 (BioGRID) [PMID 31871319]; RAC2 (BioGRID) [PMID 31871319].
SEC22B interacts with RAC3 (BioGRID) [PMID 31871319]; RB1CC1 (BioGRID) [PMID 34226595]; RECQL4 (BioGRID) [PMID 29229926]; REEP4 (IntAct/BioGRID) [PMID 32296183]; REEP5 (BioGRID) [PMID 34079125]; RELL2 (IntAct/BioGRID) [PMID 32296183]; RER1 (BioGRID) [PMID 35271311]; RET (IntAct/BioGRID) [PMID 35384245]; RHBDD1 (IntAct/BioGRID) [PMID 31177093, 32296183]; RHOA (BioGRID) [PMID 31871319]; RHOB (BioGRID) [PMID 31871319]; RHOC (BioGRID) [PMID 31871319]; RHOD (BioGRID) [PMID 31871319]; RHOF (BioGRID) [PMID 31871319]; RHOG (BioGRID) [PMID 31871319]; RHOH (BioGRID) [PMID 31871319]; RHOJ (BioGRID) [PMID 31871319]; RHOT2 (BioGRID) [PMID 32877691]; RINT1 (IntAct/BioGRID) [PMID 28514442, 33961781]; RMDN3 (BioGRID) [PMID 32877691]; RND2 (BioGRID) [PMID 31871319]; RNF2 (BioGRID) [PMID 24457600]; RNF4 (BioGRID) [PMID 29180619]; RPA1 (BioGRID) [PMID 24332808]; RPA2 (BioGRID) [PMID 24332808].
SEC22B interacts with RPA3 (BioGRID) [PMID 24332808]; RPN1 (BioGRID) [PMID 34079125]; RPN2 (BioGRID) [PMID 34079125]; RTN4 (BioGRID) [PMID 35271311]; S100A16 (BioGRID) [PMID 22939629]; SAR1A (BioGRID) [PMID 35844135]; SAR1B (BioGRID) [PMID 35844135]; SART1 (BioGRID) [PMID 22939629]; SASH3 (HPRD) [PMID 9094723]; SCFD1 (IntAct/BioGRID) [PMID 28514442, 33961781, 35271311]; SCFD2 (IntAct/BioGRID) [PMID 28514442, 33961781]; SDHA (IntAct/BioGRID) [PMID 29128334]; SEC61B (BioGRID) [PMID 32788342, 34079125]; SEC62 (BioGRID) [PMID 34079125]; SEC63 (BioGRID) [PMID 33957083]; SEPTIN11 (BioGRID) [PMID 22939629]; SEPTIN9 (BioGRID) [PMID 22939629]; SERINC2 (BioGRID) [PMID 32296183]; SERPINA5 (IntAct/BioGRID) [PMID 30021884]; SERPINH1 (BioGRID) [PMID 22939629]; SIN3A (BioGRID) [PMID 22939629]; SLC15A3 (IntAct/BioGRID) [PMID 30833792]; SLC16A11 (IntAct) [PMID 28666119]; SLC25A46 (BioGRID) [PMID 32877691]; SLC35C2 (IntAct/BioGRID) [PMID 32296183].
SEC22B interacts with SLC39A3 (IntAct/BioGRID) [PMID 28514442]; SMARCA2 (BioGRID) [PMID 22939629]; SNAP29 (BioGRID) [PMID 33961781]; SNAP47 (IntAct/BioGRID) [PMID 28514442, 33961781]; SSR1 (BioGRID) [PMID 34079125]; ST7 (BioGRID) [PMID 29395067]; STIM1 (BioGRID) [PMID 22939629, 34079125]; STK38L (IntAct) [PMID 30108113]; STX10 (IntAct/BioGRID) [PMID 28514442, 33961781]; STX12 (IntAct/BioGRID) [PMID 28514442]; STX17 (BioGRID) [PMID 33961781]; STX18 (IntAct/BioGRID) [PMID 15029241, 19369418, 26186194, 28514442, 33961781, 35271311]; STX1A (IntAct/DIP/BioGRID) [PMID 24705552, 32296183]; STX2 (IntAct/BioGRID) [PMID 32296183]; STX4 (IntAct/BioGRID) [PMID 22153078, 32296183, 34079125]; STX5 (IntAct/DIP/BioGRID/HPRD) [PMID 9094723, 15029241, 22153078, 24705552, 28514442, 33961781 and 1 more]; STX6 (IntAct/BioGRID) [PMID 28514442, 33961781, 34079125]; STX7 (IntAct/BioGRID) [PMID 28514442, 33961781, 34079125]; STX8 (IntAct/BioGRID) [PMID 28514442, 33961781]; SUCLA2 (BioGRID) [PMID 22939629]; SUCLG2 (BioGRID) [PMID 22939629]; TACO1 (BioGRID) [PMID 22939629]; TAX1BP1 (BioGRID) [PMID 31723608]; TCOF1 (BioGRID) [PMID 22939629]; TCTN2 (IntAct/BioGRID) [PMID 26638075].
SEC22B interacts with TCTN3 (IntAct/BioGRID) [PMID 26638075]; TEX101 (IntAct/BioGRID) [PMID 30097533]; TGOLN2 (BioGRID) [PMID 35696571]; TIMM9 (BioGRID) [PMID 22939629]; TLCD4 (IntAct/BioGRID) [PMID 32296183]; TM4SF19 (IntAct/BioGRID) [PMID 32296183]; TMED10 (BioGRID) [PMID 22939629]; TMED2 (BioGRID) [PMID 35271311]; TMED9 (BioGRID) [PMID 22939629]; TMEM139 (IntAct/BioGRID) [PMID 32296183]; TMEM167B (IntAct/BioGRID) [PMID 32296183]; TMEM17 (IntAct/BioGRID) [PMID 26638075]; TMEM216 (IntAct/BioGRID) [PMID 26638075]; TMEM229B (IntAct/BioGRID) [PMID 32296183]; TMEM86B (IntAct/BioGRID) [PMID 32296183]; TMEM9 (BioGRID) [PMID 22939629]; TMPO (BioGRID) [PMID 34079125]; TMPRSS11B (BioGRID) [PMID 34709727]; TMPRSS2 (BioGRID) [PMID 34709727]; TMT1A (BioGRID) [PMID 34079125]; TRIM25 (BioGRID) [PMID 29117863]; TRIM28 (BioGRID) [PMID 29955894]; TRIM67 (BioGRID) [PMID 36215168]; TST (BioGRID) [PMID 22939629]; TULP3 (IntAct/BioGRID) [PMID 30021884].
SEC22B interacts with UBAC2 (IntAct/BioGRID) [PMID 22119785]; UBE2M (BioGRID) [PMID 22939629]; UBL4A (BioGRID) [PMID 23246001]; UBXN1 (BioGRID) [PMID 22939629]; UGT8 (IntAct/BioGRID) [PMID 28514442, 33961781]; UNC93B1 (IntAct/BioGRID) [PMID 30833792]; USE1 (IntAct/BioGRID) [PMID 28514442, 33961781]; VAMP2 (BioGRID) [PMID 22939629]; VAMP5 (IntAct/BioGRID) [PMID 30833792]; VAPB (BioGRID) [PMID 22939629]; VCP (BioGRID) [PMID 23383273]; VHL (IntAct) [PMID 17353931]; VIRMA (BioGRID) [PMID 29507755]; VPS29 (BioGRID) [PMID 22939629]; VPS33B (BioGRID) [PMID 29778605]; VTI1A (BioGRID) [PMID 33961781]; VTI1B (IntAct/BioGRID) [PMID 28514442, 33961781]; WASHC4 (IntAct/BioGRID) [PMID 28514442, 33961781]; WDR5 (BioGRID) [PMID 33022573]; WDR59 (BioGRID) [PMID 33961781]; WWOX (BioGRID) [PMID 30619736]; XRCC1 (BioGRID) [PMID 22939629]; ZDHHC5 (IntAct) [PMID 31402609]; ZRANB1 (BioGRID) [PMID 35944360]; ZW10 (IntAct/BioGRID) [PMID 28514442, 33961781, 35271311].
SEC22B interacts with ZYX (BioGRID) [PMID 22939629].